Prop-2-ynyl 4-sulfamoylbenzoate
Homo sapiens, Probes & Drugs

Targets (5):
- CA1 (carbonic anhydrase 1): biochemical pActivity 5.4
- CA12 (carbonic anhydrase 12): biochemical pActivity 8.08
- CA14 (carbonic anhydrase 14): biochemical pActivity 7.08
- CA2 (carbonic anhydrase 2): biochemical pActivity 7.35
- CA9 (carbonic anhydrase 9): biochemical pActivity 6.98
